Relations of Homo sapiens CEP135 in curated interaction databases, through Pathway Commons

CEP135 interacts with ACACA (IntAct) [PMID 35709258]; ADD1 (IntAct) [PMID 35709258]; ADSL (IntAct/BioGRID) [PMID 26638075]; AFG2A (IntAct/BioGRID) [PMID 26638075]; AFG2B (IntAct) [PMID 35709258]; AGAP3 (IntAct) [PMID 35709258]; AGO1 (IntAct) [PMID 35709258]; AGO2 (BioGRID) [PMID 34079125]; AIMP1 (IntAct/BioGRID) [PMID 26638075]; AKAP9 (BioGRID) [PMID 34079125]; ALDH2 (IntAct) [PMID 35709258]; ALDH3A2 (IntAct/BioGRID) [PMID 26638075, 34079125]; ALDH5A1 (IntAct) [PMID 35709258]; ALKBH5 (IntAct) [PMID 35709258]; ALMS1 (IntAct/BioGRID) [PMID 26638075, 34079125, 35709258]; ANKEF1 (IntAct) [PMID 35709258]; ANKLE2 (BioGRID) [PMID 34079125]; ANKRD26 (BioGRID) [PMID 34079125]; ANKRD28 (BioGRID) [PMID 34079125]; APC (BioGRID) [PMID 34079125]; ARHGAP21 (IntAct/BioGRID) [PMID 26638075, 34079125]; ARHGAP29 (BioGRID) [PMID 34079125]; ARHGAP32 (BioGRID) [PMID 34079125]; ATP5F1A (IntAct) [PMID 35709258]; ATP6V1B1 (IntAct/BioGRID) [PMID 26638075].
CEP135 interacts with ATP6V1D (BioGRID) [PMID 35271311]; ATXN2 (IntAct) [PMID 35709258]; ATXN2L (IntAct) [PMID 35709258]; AZI2 (BioGRID) [PMID 34079125]; BAIAP2L1 (IntAct) [PMID 35709258]; BCKDHA (IntAct) [PMID 35709258]; BCKDHB (IntAct) [PMID 35709258]; BCKDK (IntAct) [PMID 35709258]; BCR (BioGRID) [PMID 34079125]; BEND3 (IntAct) [PMID 35709258]; BICD1 (BioGRID) [PMID 34079125]; BICD2 (BioGRID) [PMID 34079125]; BMI1 (IntAct/BioGRID) [PMID 26638075]; BORCS6 (IntAct/BioGRID) [PMID 26186194, 28514442, 33961781]; BRCA2 (BioGRID) [PMID 34079125]; C2CD3 (IntAct/BioGRID) [PMID 26638075, 34079125]; C4A (IntAct) [PMID 35709258]; CAMSAP1 (IntAct/BioGRID) [PMID 26638075]; CAMSAP3 (BioGRID) [PMID 34079125]; CAPRIN1 (IntAct) [PMID 35709258]; CARD9 (IntAct/BioGRID) [PMID 26186194, 28514442]; CARM1 (IntAct) [PMID 35709258]; CASC3 (IntAct) [PMID 35709258]; CBX6 (IntAct/BioGRID) [PMID 21282530]; CC2D1A (IntAct/BioGRID) [PMID 26638075].
CEP135 interacts with CCDC13 (IntAct) [PMID 24816561]; CCDC138 (IntAct/BioGRID) [PMID 26638075, 34079125]; CCDC14 (IntAct/BioGRID) [PMID 26496610, 26638075, 34079125]; CCDC15 (BioGRID) [PMID 34079125]; CCDC18 (IntAct/BioGRID) [PMID 26496610, 26638075, 34079125]; CCDC22 (BioGRID) [PMID 34079125]; CCDC61 (IntAct/BioGRID) [PMID 26496610]; CCDC66 (IntAct/BioGRID) [PMID 26638075, 34079125]; CCDC77 (IntAct/BioGRID) [PMID 26496610, 26638075, 34079125]; CCDC88A (BioGRID) [PMID 34079125]; CCDC88C (BioGRID) [PMID 34079125]; CCHCR1 (BioGRID) [PMID 34079125]; CCP110 (IntAct/BioGRID) [PMID 26638075, 34079125]; CCSER2 (BioGRID) [PMID 34079125]; CDC14A (IntAct/BioGRID) [PMID 27880917]; CDC42BPA (IntAct) [PMID 35709258]; CDC42BPB (IntAct) [PMID 35709258]; CDK4 (IntAct/BioGRID) [PMID 26638075]; CDK5RAP2 (IntAct/BioGRID) [PMID 34079125, 35709258]; CENPJ (IntAct/BioGRID) [PMID 20531387, 23511974, 34079125]; CEP112 (BioGRID) [PMID 34079125]; CEP120 (IntAct/BioGRID) [PMID 26638075, 34079125]; CEP128 (IntAct/BioGRID) [PMID 26638075, 34079125]; CEP131 (IntAct/BioGRID) [PMID 26496610, 26638075, 34079125]; CEP152 (IntAct/DIP/BioGRID) [PMID 24997597, 26638075, 34079125].
CEP135 interacts with CEP162 (IntAct/BioGRID) [PMID 26638075, 34079125]; CEP164 (BioGRID) [PMID 34079125]; CEP170 (IntAct/BioGRID) [PMID 26638075, 35709258]; CEP170B (BioGRID) [PMID 34079125]; CEP192 (IntAct/BioGRID) [PMID 26638075, 34079125]; CEP20 (IntAct/BioGRID) [PMID 26496610, 26638075]; CEP250 (BioGRID) [PMID 33961781, 34079125]; CEP290 (IntAct/BioGRID) [PMID 26496610, 34079125]; CEP295 (IntAct/BioGRID) [PMID 26496610, 34079125]; CEP350 (IntAct/BioGRID) [PMID 26638075, 34079125]; CEP43 (IntAct/BioGRID) [PMID 26496610, 26638075]; CEP44 (IntAct/BioGRID) [PMID 26638075, 34079125]; CEP55 (IntAct/BioGRID) [PMID 26638075, 34079125]; CEP63 (IntAct/BioGRID) [PMID 34079125, 35709258]; CEP70 (BioGRID) [PMID 34079125]; CEP72 (IntAct/BioGRID) [PMID 26496610, 26638075, 34079125]; CEP85 (IntAct/BioGRID) [PMID 26638075, 34079125]; CEP85L (BioGRID) [PMID 34079125]; CEP95 (IntAct/BioGRID) [PMID 26638075, 34079125]; CEP97 (IntAct/BioGRID) [PMID 26638075, 34079125]; CETN1 (BioGRID) [PMID 32060285]; CFAP20 (IntAct) [PMID 35709258]; CGN (BioGRID) [PMID 34079125]; CGNL1 (BioGRID) [PMID 34079125]; CHMP4B (IntAct) [PMID 35709258].
CEP135 interacts with CKMT1A (IntAct) [PMID 35709258]; CKMT1B (IntAct) [PMID 35709258]; CLASRP (IntAct) [PMID 35709258]; CNOT1 (BioGRID) [PMID 34079125]; CNTLN (BioGRID) [PMID 34079125]; CNTROB (BioGRID) [PMID 34079125]; CPSF1 (IntAct) [PMID 35709258]; CPSF6 (IntAct) [PMID 35709258]; CPSF7 (IntAct) [PMID 35709258]; CSNK1A1 (IntAct/BioGRID) [PMID 26638075]; CSNK1E (IntAct) [PMID 35709258]; CSPP1 (IntAct/BioGRID) [PMID 26496610, 26638075, 34079125]; CSTPP1 (BioGRID) [PMID 34079125]; CTNND1 (IntAct/BioGRID) [PMID 26638075]; CTSV (IntAct/BioGRID) [PMID 26638075]; CYLD (IntAct/BioGRID) [PMID 26638075, 34079125]; DARS2 (IntAct) [PMID 35709258]; DBT (IntAct) [PMID 35709258]; DCD (IntAct) [PMID 35709258]; DCPS (BioGRID) [PMID 29478914]; DDX17 (IntAct) [PMID 35709258]; DDX6 (IntAct) [PMID 35709258]; DHTKD1 (IntAct) [PMID 35709258]; DHX15 (IntAct) [PMID 35709258]; DHX30 (IntAct) [PMID 35709258].
CEP135 interacts with DHX35 (IntAct/BioGRID) [PMID 26638075]; DHX36 (IntAct) [PMID 35709258]; DHX9 (IntAct) [PMID 35709258]; DICER1 (IntAct) [PMID 35709258]; DLAT (IntAct) [PMID 35709258]; DLD (IntAct) [PMID 35709258]; DLG5 (IntAct/BioGRID) [PMID 26638075, 34079125]; DLST (IntAct) [PMID 35709258]; DVL1 (IntAct/BioGRID) [PMID 26638075]; DVL2 (IntAct/BioGRID) [PMID 26638075, 34079125]; DVL3 (IntAct/BioGRID) [PMID 26638075, 34079125]; DYNC1H1 (IntAct) [PMID 35709258]; DYNC1LI1 (IntAct) [PMID 35709258]; ECH1 (IntAct/BioGRID) [PMID 26638075]; ECT2 (BioGRID) [PMID 31586073]; EIF4A3 (IntAct) [PMID 35709258]; ELAVL1 (IntAct) [PMID 35709258]; ELAVL2 (IntAct) [PMID 35709258]; ELAVL3 (IntAct) [PMID 35709258]; ELAVL4 (IntAct) [PMID 35709258]; ELMO2 (IntAct/BioGRID) [PMID 26496610]; EMD (BioGRID) [PMID 34079125]; ENTR1 (IntAct/BioGRID) [PMID 26638075, 34079125]; ERC1 (IntAct/BioGRID) [PMID 26496610, 26638075]; ERVK3-1 (BioGRID) [PMID 26638075].
CEP135 interacts with FAM120A (IntAct) [PMID 35709258]; FAM83B (IntAct/BioGRID) [PMID 26638075, 34079125]; FAM83H (IntAct/BioGRID) [PMID 26638075, 34079125]; FBF1 (BioGRID) [PMID 34079125]; FIP1L1 (IntAct) [PMID 35709258]; FMR1 (IntAct) [PMID 35709258]; FNBP4 (IntAct) [PMID 35709258]; FXR1 (IntAct) [PMID 35709258]; FXR2 (IntAct) [PMID 35709258]; G3BP2 (IntAct) [PMID 35709258]; GBA1 (IntAct) [PMID 35709258]; GEN1 (IntAct/BioGRID) [PMID 26638075, 34079125]; GIGYF1 (BioGRID) [PMID 34079125]; GLDC (IntAct) [PMID 35709258]; GLUD2 (IntAct/BioGRID) [PMID 26638075]; GOLGB1 (IntAct/BioGRID) [PMID 26496610, 34079125]; GOT2 (IntAct) [PMID 35709258]; GPATCH1 (IntAct/BioGRID) [PMID 26638075, 34079125]; GRIP1 (IntAct/BioGRID) [PMID 26638075]; GRSF1 (IntAct) [PMID 35709258]; GSE1 (BioGRID) [PMID 34079125]; GTPBP1 (IntAct/BioGRID) [PMID 26638075]; GYS1 (IntAct/BioGRID) [PMID 26638075]; H1-10 (IntAct) [PMID 35709258]; H1-2 (IntAct) [PMID 35709258].
CEP135 interacts with H1-5 (IntAct) [PMID 35709258]; HAUS1 (IntAct/BioGRID) [PMID 26638075]; HAUS2 (BioGRID) [PMID 34079125]; HAUS3 (IntAct/BioGRID) [PMID 26638075]; HAUS4 (IntAct/BioGRID) [PMID 26638075]; HAUS6 (IntAct/BioGRID) [PMID 26638075, 34079125]; HAUS7 (IntAct/BioGRID) [PMID 26638075]; HAUS8 (IntAct/BioGRID) [PMID 26638075, 34079125]; HDAC1 (IntAct/BioGRID) [PMID 26949739]; HERC2 (BioGRID) [PMID 34079125]; HNRNPA0 (IntAct) [PMID 35709258]; HNRNPA3 (IntAct) [PMID 35709258]; HNRNPAB (IntAct) [PMID 35709258]; HNRNPC (IntAct) [PMID 35709258]; HNRNPCL1 (IntAct/BioGRID) [PMID 26496610]; HNRNPD (IntAct) [PMID 35709258]; HNRNPDL (IntAct) [PMID 35709258]; HNRNPF (IntAct) [PMID 35709258]; HNRNPH1 (IntAct) [PMID 35709258]; HNRNPH2 (IntAct) [PMID 35709258]; HNRNPK (IntAct) [PMID 35709258]; HNRNPL (IntAct) [PMID 35709258]; HNRNPR (IntAct) [PMID 35709258]; HNRNPU (IntAct) [PMID 35709258]; HNRNPUL1 (IntAct) [PMID 35709258].
CEP135 interacts with HOOK2 (IntAct) [PMID 34882091]; HSD17B10 (IntAct) [PMID 35709258]; HSPA5 (IntAct) [PMID 35709258]; HSPA9 (IntAct) [PMID 35709258]; HSPD1 (IntAct) [PMID 35709258]; IARS2 (IntAct) [PMID 35709258]; IBTK (IntAct/BioGRID) [PMID 26638075]; IDH2 (IntAct) [PMID 35709258]; IFFO1 (BioGRID) [PMID 34079125]; IFT74 (IntAct/BioGRID) [PMID 26638075, 34079125]; IGF2BP1 (IntAct) [PMID 35709258]; IGF2BP2 (IntAct) [PMID 35709258]; IGF2BP3 (IntAct) [PMID 35709258]; IKZF4 (IntAct) [PMID 35709258]; ILF2 (IntAct) [PMID 35709258]; ILF3 (IntAct) [PMID 35709258]; INA (IntAct/BioGRID) [PMID 34079125, 35709258]; INSYN1 (BioGRID) [PMID 33961781]; IQCC (BioGRID) [PMID 34079125]; ISOC1 (IntAct/BioGRID) [PMID 26638075]; ITCH (IntAct) [PMID 35709258]; IVD (IntAct) [PMID 35709258]; JCAD (BioGRID) [PMID 34079125]; KEAP1 (IntAct/BioGRID) [PMID 26638075, 34079125]; KGD4 (IntAct) [PMID 35709258].
CEP135 interacts with KHDRBS1 (IntAct) [PMID 35709258]; KIAA0753 (IntAct/BioGRID) [PMID 26496610, 26638075, 34079125]; KIAA1328 (IntAct/BioGRID) [PMID 26496610, 34079125]; KIAA1671 (IntAct/BioGRID) [PMID 26638075, 34079125]; KIF14 (IntAct/BioGRID) [PMID 26638075, 31586073, 34079125, 35709258]; KIF20A (BioGRID) [PMID 31586073]; KIF23 (BioGRID) [PMID 31586073]; KIF5A (IntAct) [PMID 35709258]; KIF5B (IntAct) [PMID 35709258]; KIF5C (IntAct) [PMID 35709258]; KIF7 (IntAct/BioGRID) [PMID 26638075, 34079125]; KLC1 (IntAct) [PMID 35709258]; LARP1 (IntAct) [PMID 35709258]; LARP4 (IntAct) [PMID 35709258]; LIMD1 (BioGRID) [PMID 34079125]; LMO7 (IntAct/BioGRID) [PMID 26638075, 34079125]; LRRC49 (IntAct/BioGRID) [PMID 26638075, 34079125]; LSM12 (IntAct) [PMID 35709258]; LSM14A (IntAct) [PMID 35709258]; LUC7L3 (IntAct) [PMID 35709258]; LUZP1 (IntAct/BioGRID) [PMID 26638075, 34079125]; LZTS2 (IntAct/BioGRID) [PMID 26496610, 26638075, 34079125]; LZTS3 (IntAct/BioGRID) [PMID 26638075]; MACO1 (BioGRID) [PMID 34079125]; MAGED1 (IntAct/BioGRID) [PMID 26638075].
CEP135 interacts with MAGI1 (IntAct) [PMID 35709258]; MAP2 (IntAct) [PMID 35709258]; MAP7D3 (IntAct/BioGRID) [PMID 26638075]; MAPRE1 (IntAct/BioGRID) [PMID 26638075, 35271311]; MATR3 (IntAct) [PMID 35709258]; MCCC2 (IntAct) [PMID 35709258]; MCRIP1 (IntAct) [PMID 35709258]; MCTS1 (IntAct/BioGRID) [PMID 26638075]; MED4 (IntAct/BioGRID) [PMID 25281560, 26638075]; MIA3 (BioGRID) [PMID 34079125]; MIB1 (IntAct/BioGRID) [PMID 26496610, 34079125]; MIIP (IntAct/BioGRID) [PMID 26638075, 34079125]; MIS18A (IntAct/BioGRID) [PMID 28514442, 33961781]; MLYCD (IntAct) [PMID 35709258]; MMAB (IntAct) [PMID 35709258]; MOV10 (IntAct) [PMID 35709258]; MPHOSPH9 (IntAct/BioGRID) [PMID 26638075, 34079125]; MSI1 (IntAct) [PMID 35709258]; MSL1 (IntAct) [PMID 35709258]; MTPN (IntAct/BioGRID) [PMID 26638075]; MYH10 (IntAct) [PMID 35709258]; N4BP1 (BioGRID) [PMID 34079125]; NAV1 (IntAct/BioGRID) [PMID 26638075, 34079125]; NBEA (IntAct) [PMID 35709258]; NBR1 (IntAct/BioGRID) [PMID 26638075, 34079125].
CEP135 interacts with NCBP1 (IntAct) [PMID 35709258]; NCKAP5L (IntAct/BioGRID) [PMID 26638075, 34079125]; NCL (IntAct) [PMID 35709258]; NCOA5 (BioGRID) [PMID 22939629]; NDC1 (BioGRID) [PMID 34079125]; NDC80 (BioGRID) [PMID 34079125]; NDE1 (IntAct/BioGRID) [PMID 26638075]; NDEL1 (IntAct/BioGRID) [PMID 26638075, 28514442, 31413325, 33961781, 34079125]; NEDD1 (IntAct/BioGRID) [PMID 26638075, 34079125]; NES (IntAct) [PMID 35709258]; NEURL4 (BioGRID) [PMID 34079125]; NIN (BioGRID) [PMID 28718761, 34079125]; NME2 (BioGRID) [PMID 35271311]; NME7 (IntAct/BioGRID) [PMID 26638075]; NONO (IntAct) [PMID 35709258]; NOSIP (IntAct) [PMID 35709258]; NUDT21 (IntAct) [PMID 35709258]; NUFIP2 (IntAct) [PMID 35709258]; NUP155 (IntAct/BioGRID) [PMID 26638075, 34079125]; ODF2 (IntAct/BioGRID) [PMID 26638075, 34079125]; ODF2L (BioGRID) [PMID 34079125]; OFD1 (IntAct/BioGRID) [PMID 26496610, 26638075, 34079125]; OGDH (IntAct) [PMID 35709258]; OGDHL (IntAct) [PMID 35709258]; P3H1 (IntAct) [PMID 35709258].
CEP135 interacts with PABPC4 (IntAct) [PMID 35709258]; PAFAH1B1 (IntAct/BioGRID) [PMID 26638075]; PAFAH1B2 (IntAct) [PMID 26496610]; PAIP1 (IntAct) [PMID 35709258]; PAWR (IntAct) [PMID 35709258]; PC (IntAct) [PMID 35709258]; PCBP2 (IntAct) [PMID 35709258]; PCM1 (IntAct/BioGRID) [PMID 26496610, 26638075, 34079125]; PCNT (BioGRID) [PMID 34079125]; PDHA1 (IntAct) [PMID 35709258]; PDHB (IntAct) [PMID 35709258]; PDHX (IntAct) [PMID 35709258]; PFKFB3 (IntAct) [PMID 35709258]; PGAM5 (BioGRID) [PMID 34079125]; PHLDB2 (BioGRID) [PMID 34079125]; PIBF1 (IntAct/BioGRID) [PMID 26496610, 26638075, 27107012, 34079125]; PIK3C2B (BioGRID) [PMID 34079125]; PIP (IntAct) [PMID 35709258]; PKP2 (BioGRID) [PMID 34079125]; PLD1 (IntAct/BioGRID) [PMID 26496610]; PLEKHG1 (IntAct/BioGRID) [PMID 26638075, 34079125]; PLK1 (IntAct/BioGRID) [PMID 26638075]; PLK4 (IntAct/DIP) [PMID 24997597]; POC1B (BioGRID) [PMID 34079125]; POC5 (IntAct) [PMID 35709258].
CEP135 interacts with PPHLN1 (IntAct) [PMID 35709258]; PPP1CB (IntAct) [PMID 35709258]; PPP1R13B (BioGRID) [PMID 34079125]; PRDX3 (IntAct) [PMID 35709258]; PRKCI (IntAct/BioGRID) [PMID 26638075]; PRKRA (IntAct) [PMID 35709258]; PRMT5 (IntAct) [PMID 35709258]; PROSER3 (IntAct/BioGRID) [PMID 26638075]; PRPF19 (IntAct) [PMID 35709258]; PRRC2B (IntAct/BioGRID) [PMID 26638075, 34079125]; PRRC2C (IntAct) [PMID 35709258]; PSPC1 (IntAct) [PMID 35709258]; PUF60 (IntAct) [PMID 35709258]; PUM1 (IntAct) [PMID 35709258]; RAB8A (IntAct/BioGRID) [PMID 26638075]; RALY (IntAct) [PMID 35709258]; RBM39 (IntAct) [PMID 35709258]; RBM4B (IntAct) [PMID 35709258]; RBM8A (IntAct) [PMID 35709258]; RC3H1 (IntAct) [PMID 35709258]; RC3H2 (IntAct) [PMID 35709258]; RCOR1 (IntAct/BioGRID) [PMID 26638075]; RET (BioGRID) [PMID 26496610, 26638075, 34079125]; RGPD5 (BioGRID) [PMID 34079125]; RGPD6 (BioGRID) [PMID 34079125].
CEP135 interacts with RIOK1 (IntAct) [PMID 35709258]; RNF43 (BioGRID) [PMID 35676246]; RPGRIP1L (BioGRID) [PMID 34079125]; RPL10A (IntAct) [PMID 35709258]; RPL11 (IntAct) [PMID 35709258]; RPL12 (IntAct) [PMID 35709258]; RPL13A (IntAct) [PMID 35709258]; RPL15 (IntAct) [PMID 35709258]; RPL17 (IntAct) [PMID 35709258]; RPL18A (IntAct) [PMID 35709258]; RPL21 (IntAct) [PMID 35709258]; RPL23A (IntAct) [PMID 35709258]; RPL24 (IntAct) [PMID 35709258]; RPL27 (IntAct) [PMID 35709258]; RPL27A (IntAct) [PMID 35709258]; RPL29 (IntAct) [PMID 35709258]; RPL30 (IntAct) [PMID 35709258]; RPL32 (IntAct) [PMID 35709258]; RPL4 (IntAct) [PMID 35709258]; RPL5 (IntAct) [PMID 35709258]; RPL6 (IntAct) [PMID 35709258]; RPL7 (IntAct) [PMID 35709258]; RPL7A (IntAct) [PMID 35709258]; RPL8 (IntAct) [PMID 35709258]; RPLP1 (IntAct) [PMID 35709258].
CEP135 interacts with RPLP2 (IntAct) [PMID 35709258]; RPS12 (IntAct) [PMID 35709258]; RPS14 (IntAct) [PMID 35709258]; RPS23 (IntAct) [PMID 35709258]; RPS24 (IntAct) [PMID 35709258]; RPS3 (IntAct) [PMID 35709258]; RPS6 (IntAct) [PMID 35709258]; RPS8 (IntAct) [PMID 35709258]; RTTN (IntAct/BioGRID) [PMID 26638075, 34079125]; RUSC2 (BioGRID) [PMID 34079125]; SASS6 (IntAct/BioGRID) [PMID 23511974, 34079125]; SEC16A (BioGRID) [PMID 34079125]; SEC23IP (IntAct/BioGRID) [PMID 26638075]; SFI1 (BioGRID) [PMID 34079125]; SFPQ (IntAct) [PMID 35709258]; SHROOM3 (BioGRID) [PMID 34079125]; SIAH1 (IntAct) [PMID 35709258]; SIPA1L1 (IntAct/BioGRID) [PMID 26638075, 34079125]; SIPA1L2 (IntAct/BioGRID) [PMID 26638075, 34079125]; SIPA1L3 (IntAct/BioGRID) [PMID 26496610, 26638075, 34079125]; SMAD9 (IntAct/BioGRID) [PMID 15231748]; SMG7 (BioGRID) [PMID 34079125]; SMPD4 (BioGRID) [PMID 34079125]; SNRPD1 (IntAct) [PMID 35709258]; SON (IntAct) [PMID 35709258].
CEP135 interacts with SPATA2 (IntAct/BioGRID) [PMID 26638075, 34079125]; SPATA24 (IntAct/BioGRID) [PMID 26638075]; SPATA2L (IntAct/BioGRID) [PMID 26638075]; SPECC1L (IntAct) [PMID 35709258]; SPICE1 (IntAct/BioGRID) [PMID 26638075, 34079125]; SQSTM1 (IntAct/BioGRID) [PMID 26638075, 34079125]; SREK1 (IntAct/BioGRID) [PMID 26638075]; SREK1IP1 (IntAct/BioGRID) [PMID 26638075]; SRP72 (IntAct/BioGRID) [PMID 26638075]; SRPK1 (IntAct/BioGRID) [PMID 26638075]; SRRM2 (IntAct) [PMID 35709258]; SRSF7 (IntAct) [PMID 35709258]; SSB (IntAct) [PMID 35709258]; SSX2IP (IntAct/BioGRID) [PMID 26496610, 26638075, 34079125]; STAU1 (IntAct) [PMID 35709258]; STAU2 (IntAct) [PMID 35709258]; STIL (BioGRID) [PMID 34079125]; STK24 (BioGRID) [PMID 22939629]; SYNCRIP (IntAct) [PMID 35709258]; SYNM (IntAct/BioGRID) [PMID 26638075, 34079125, 35709258]; TANK (IntAct/BioGRID) [PMID 30561431]; TBC1D19 (IntAct/BioGRID) [PMID 26638075]; TBC1D31 (IntAct/BioGRID) [PMID 26496610, 26638075, 34079125]; TBK1 (IntAct/BioGRID) [PMID 26638075, 34079125]; TBKBP1 (BioGRID) [PMID 34079125].
CEP135 interacts with TCHP (IntAct/BioGRID) [PMID 26638075, 34079125]; TEX9 (IntAct/BioGRID) [PMID 26638075, 34079125]; THRAP3 (IntAct) [PMID 35709258]; TJP1 (IntAct/BioGRID) [PMID 26638075, 34079125, 35709258]; TJP2 (IntAct/BioGRID) [PMID 26638075, 35709258]; TMEM131 (BioGRID) [PMID 34079125]; TMEM131L (BioGRID) [PMID 34079125]; TMEM160 (IntAct/BioGRID) [PMID 26638075]; TMEM209 (IntAct/BioGRID) [PMID 26638075, 34079125]; TNIP1 (IntAct/BioGRID) [PMID 26638075, 34079125]; TNRC6A (IntAct/BioGRID) [PMID 26638075, 29395067, 34079125]; TNRC6B (IntAct/BioGRID) [PMID 26638075, 29395067, 34079125]; TNRC6C (BioGRID) [PMID 29395067, 34079125]; TOGARAM1 (BioGRID) [PMID 34079125]; TOR1AIP1 (BioGRID) [PMID 34079125]; TP53 (IntAct/BioGRID) [PMID 26638075, 34079125]; TP53BP2 (IntAct/BioGRID) [PMID 26638075]; TPGS1 (IntAct/BioGRID) [PMID 26638075, 34079125]; TRA2B (IntAct) [PMID 35709258]; TRIM21 (IntAct) [PMID 35709258]; TRIM27 (IntAct/BioGRID) [PMID 26496610, 35709258]; TRIM36 (BioGRID) [PMID 34079125]; TRIM71 (IntAct) [PMID 35709258]; TRIP6 (IntAct/BioGRID) [PMID 26638075]; TRPM7 (BioGRID) [PMID 34079125].
CEP135 interacts with TTK (IntAct/BioGRID) [PMID 26638075, 34079125]; TTLL5 (IntAct/BioGRID) [PMID 26496610, 34079125]; TUBB3 (IntAct) [PMID 35709258]; TXLNA (IntAct/BioGRID) [PMID 26638075, 33961781]; TXLNB (IntAct/BioGRID) [PMID 28514442, 33961781]; TXLNG (IntAct/BioGRID) [PMID 26638075, 34079125]; TXNL1 (BioGRID) [PMID 34079125]; U2AF2 (IntAct) [PMID 35709258]; UPF1 (IntAct) [PMID 35709258]; USP54 (IntAct/BioGRID) [PMID 26638075, 34079125]; WASHC2C (BioGRID) [PMID 34079125]; WDR33 (IntAct) [PMID 35709258]; WDR77 (IntAct) [PMID 35709258]; WDR81 (IntAct) [PMID 35709258]; WDR83 (IntAct/BioGRID) [PMID 26638075]; WDR90 (IntAct/BioGRID) [PMID 26496610]; WDR91 (IntAct) [PMID 35709258]; WRAP73 (IntAct/BioGRID) [PMID 17353931, 26186194, 26496610, 26638075, 28514442, 33961781 and 2 more]; WWP1 (IntAct) [PMID 35709258]; WWP2 (IntAct) [PMID 35709258]; XKR4 (IntAct/BioGRID) [PMID 26638075]; XRN1 (IntAct/BioGRID) [PMID 26638075]; YBX1 (IntAct) [PMID 35709258]; YBX3 (IntAct) [PMID 35709258]; YLPM1 (IntAct) [PMID 35709258].
CEP135 interacts with YTHDF1 (IntAct/BioGRID) [PMID 26638075]; YWHAH (IntAct/BioGRID) [PMID 26638075]; ZBTB11 (IntAct) [PMID 35709258]; ZC3H11A (IntAct) [PMID 35709258]; ZCCHC3 (IntAct) [PMID 35709258]; ZKSCAN2 (IntAct) [PMID 35709258]; ZMAT2 (IntAct/BioGRID) [PMID 26638075]; ZMYM4 (IntAct) [PMID 35709258]; ZNF3 (IntAct) [PMID 35709258].